Organism: Homo sapiens
Source: HGNC gene groups

Members (6):
- NOL9 (nucleolar protein 9)
- TEX10 (testis expressed 10)
- WDR18 (WD repeat domain 18)
- PELP1 (proline, glutamate and leucine rich protein 1)
- SENP3 (SUMO specific peptidase 3)
- LAS1L (LAS1 like ribosome biogenesis factor)

Further genes annotated to more specific terms (3):
BOP1, PES1, WDR12

Gene group: Large ribosomal subunit biogenesis complex
This complex contains the mammalian homologs of the budding yeast Rix1 complex.   It links arginine methylation to desumoylation and is important for ribosomal maturation.      References: PMID:22872859, PMID:22190735, PMID:21326211, PMID:22872859.
Identifier: HGNC group 1301
Parent terms: subgroup of Ribosomal biogenesis factors
Child terms with annotated genes: PeBoW complex (3)
